Organism: Drosophila melanogaster
Source: FlyBase phenotype annotations (phenotypic class, or the anatomical structure affected)

Genes whose perturbation gives this phenotype (213):
- lwr: lwr<02858> PMID:9822580; lwr<107> PMID:9822580; lwr<118> PMID:9822580
- cora: cora<2> PMID:8162854
- alphaTub67C: αTub67C<kav-21g> (maternal effect) PMID:2499514
- l(2)IP85 (lethal (2) IP85): l(2)IP85<1> PMID:28305337
- exd: exd<1> PMID:1976570
- tup: tup<unspecified>; tup<1> PMID:8625823
- 3R-66-38: 3R-66-38<3R-66-38> (germline clone, maternal effect)
- zen: zen<5> PMID:6421639; zen<1> PMID:6421639
- hth: hth<Meis1-P2> PMID:9463350; hth<Meis1-P2> PMID:16778079; hth<dtl-S142204> PMID:9463350; 1 more
- Rap1 (Rap1 GTPase): Rap1<CD3> (germline clone, maternal effect) PMID:9927420
- fkh: fkh<2> PMID:28305430; fkh<1> PMID:28305430; fkh<6> PMID:28305430; 2 more
- Smurf: Smurf<15C> (rescuable maternal effect) PMID:11703946
- hid: hid<rvE4> PMID:7622034; hid<rvX1> PMID:7622034; hid<rvE1> PMID:7622034; 3 more
- kay: kay<1> PMID:9405368
- LanA: LanA<3A1> PMID:7498774; LanA<6A52> PMID:7498774; LanA<4A8> PMID:7498774; 1 more
- emc (extra macrochaetae): emc<ip15> PMID:7956831
- ftz-f1: ftz-f1<3443> (dorsal) PMID:15454535
- spn-F: spn-F<1> PMID:16540510
- hh: hh<AE> PMID:1394430; hh<AC> PMID:1394430; hh<5A7> PMID:7498774
- lab: lab<2> PMID:2570723; lab<15> PMID:2570723; lab<8> PMID:2570723; 14 more
- osk (oskar): osk<+t8> PMID:1516136; osk<S244A.S248A> PMID:23948254; osk<ΔBRE> PMID:10716936
- peb: peb<hnt-E8> PMID:8625823
- hoernchen: hoernchen<X-144-28> (germline clone, maternal effect); hoernchen<X-144-28> (germline clone, maternal effect) PMID:15166158
- Egfr: Egfr<f1> (heat sensitive) PMID:12163402; Egfr<1a15> PMID:23579691; Egfr<k05115> PMID:9927461; 9 more
- odd: odd<hs.PS> PMID:9806933
- sim: sim<hs.PN> PMID:1760843
- ena: ena<23> (maternal effect) PMID:17507404; ena<23> PMID:21508316
- hb: hb<11> PMID:8001780; hb<7tH> PMID:8001780; hb<PVU> PMID:8001780; 1 more
- shg: shg<unspecified>; shg<10469> PMID:8598294; shg<2> PMID:20808771; 9 more
- Dronc (Death regulator Nedd2-like caspase): Dronc<I29> (rescuable maternal effect) PMID:15800001; Dronc<I24> (rescuable maternal effect) PMID:15800001
- unk: unk<OR20> PMID:1911393
- csw (corkscrew): csw<1> (germline clone, maternal effect) PMID:8948575
- mor: mor<unspecified> PMID:9256357
- spin: spin<k02511> PMID:7789767
- ovo: ovo<D3> (maternal effect) PMID:10648246
- Fs(3)Tev: Fs(3)Tev<1> (maternal effect) PMID:2499514
- D: D<hs.PR> PMID:8951082; D<3> PMID:8951082; D<96> PMID:8951062; 1 more
- luc: luc<RN> (maternal effect) PMID:2492966; luc<QG> (maternal effect) PMID:2492966; luc<QA> (maternal effect) PMID:2492966
- Inx2: Inx2<G0016> PMID:15047872
- piwi: piwi<06843> (germline clone) PMID:9851978; piwi<2> (germline clone) PMID:9851978; piwi<1> (germline clone, non-rescuable maternal effect) PMID:9851978
- cype: cype<1R2.5> PMID:11514451; cype<03771> PMID:11514451; cype<1R7.1> PMID:11514451; 4 more
- BicC: BicC<5> PMID:12538512
- didum: didum<89> (germline clone, maternal effect); didum<88> (germline clone, maternal effect); didum<219> (germline clone, maternal effect); 2 more
- l(3)18304: l(3)18304<18304> (germline clone, maternal effect)
- lilli: lilli<2L-75-1> (germline clone, maternal effect); lilli<2L-193-35> (germline clone, maternal effect)
- rubb: rubb<1> (maternal effect) PMID:2492966
- rib: rib<z1> PMID:9806782
- ush: ush<2> PMID:8625823
- zld: zld<681> PMID:18931655; zld<294> PMID:18931655
- fog: fog<hkb.PB> (dorsal) PMID:9428514
- dhd: dhd<J5> (maternal effect) PMID:7516301; dhd<P8> (maternal effect) PMID:7516301
- Asx: Asx<unspecified>
- pum: pum<3R-14-6B> (germline clone, maternal effect); pum<3R-38-27> (germline clone, maternal effect)
- gl(2L)266-11: gl(2L)266-11<2L-266-11> (germline clone, maternal effect)
- cha (chaff): cha<HB> (maternal effect) PMID:2492966
- raw: raw<1> PMID:10518507
- robo2: robo2<ΔIg1.4xHA> PMID:34411419; robo2<unspecified>
- abo: ao<1> PMID:7498741
- Stat92E: Stat92E<06346> PMID:8608595
- Scr: Scr<hs.PG> PMID:8095481; Scr<hs.PZ> (heat sensitive) PMID:7900989
- cri: cri<1> PMID:11973305
- Ras85D: Ras85D<Q13.hs> (maternal effect) PMID:8458578
- dome: dome<G0441> (rescuable maternal effect) PMID:11825879
- por: por<PB16> (germline clone) PMID:10866835
- l(2)II032 (lethal (2) II032): l(2)II032<1> PMID:28305337
- Antp: Antp<hs.PHTA> (heat sensitive) PMID:1353440; Antp<hs.PZ> (heat sensitive) PMID:7900989; Antp<hs.PHTA> PMID:1979525; 1 more
- zip: zip<2> PMID:9806782; zip<1> PMID:9806782; zip<1> PMID:12176336; 2 more
- Tl (Toll): Tl<DB1> PMID:1827421
- ttf: ttf<2L-396-40> (germline clone, maternal effect)
- gl(3R)66-35: gl(3R)66-35<3R-66-35> (germline clone, maternal effect)
- thi (thickhead): thi<unspecified>
- eya: eya<unspecified>
- dia: dia<5> (germline clone) PMID:10751177
- shn: shn<1> PMID:7774017; shn<04738> PMID:7774017; shn<2> PMID:7774017
- sax: sax<2> (maternal effect) PMID:8044837; sax<1> (maternal effect) PMID:8044837
- Ubx: Ubx<Ia.hs> PMID:9346235; Ubx<IVa.hs> (heat sensitive) PMID:2105847; Ubx<Ia.hs> (heat sensitive) PMID:2105847; 3 more
- 3L-211-27: 3L-211-27<3L-211-27> (germline clone, maternal effect)
- Abd-B::Dfd: Abd-B::Dfd<HD.hs> (heat sensitive) PMID:8625844
- pcs: pcs<gs> PMID:12091316
- hkb: hkb<2> PMID:2158673; hkb<1> PMID:2158673
- BicD: BicD<D> PMID:9042857; BicD<2> PMID:3383245; BicD<1> PMID:3383245
- gl(1)83-27: gl(1)83-27<X-83-27> (germline clone, maternal effect)
- Psc: Psc<1>
- tor: tor<rv66> PMID:2385293; tor<4> PMID:8384582; tor<11D> (heat sensitive) PMID:8384582; 1 more
- EcR: EcR<318> PMID:9310327
- l(2)gl: l(2)gl<4> (maternal effect) PMID:31409654; l(2)gl<ts3> PMID:8681808
- Antp::Scr: Antp::Scr<ASH.hs> (heat sensitive) PMID:7900989; Antp::Scr<AmSC.hs.Tag:MYC> (heat sensitive) PMID:7900989; Antp::Scr<ASHC.hs> (heat sensitive) PMID:7900989
- Ser: Ser<rev6-1> PMID:9310337; Ser<Bd-3> PMID:9310337
- neb (nebbish): neb<TE20> (germline clone) PMID:9398441; neb<TE2> (germline clone) PMID:9398441; neb<TE8> (germline clone) PMID:9398441; 1 more
- gl(3R)53-6: gl(3R)53-6<3R-53-6> (germline clone, maternal effect) PMID:15166158; gl(3R)53-6<3R-53-6> (germline clone, maternal effect)
- nkd: nkd<2> PMID:10477304; nkd<2> PMID:2570722
- Gug: Gug<35> PMID:11874908
- X-185-37: X-185-37<X-185-37> (germline clone, maternal effect)
- apt (apontic): apt<167> (germline clone) PMID:10021333; apt<tdf-PΔ3> (germline clone) PMID:9384592; apt<41> PMID:9310327; 3 more
- par-6: par-6<15N> PMID:21750259
- sgg: sgg<M11> (germline clone, maternal effect) PMID:2570722; sgg<MA27> (germline clone, maternal effect) PMID:2570722; sgg<10> (germline clone, maternal effect) PMID:2570722
- l(1)9PP12: l(1)9PP12<1> (germline clone) PMID:2499512
- els: els<unspecified> PMID:12874138
- exu: exu<1> (anterior)
- wol (wollknaeuel): wol<2> (germline clone, maternal effect); wol<1> (germline clone, maternal effect)
- Fs(3)Ros: Fs(3)Ros<1> (maternal effect) PMID:2499514
- brk: brk<unspecified> PMID:11180803; brk<F124> PMID:11180803
- zih: zih<2R-91-38> (germline clone, maternal effect); zih<2R-91-38> (germline clone, maternal effect) PMID:15166158
- fand: fand<unspecified>; fand<H124> PMID:28087625; fand<P218> PMID:28087625; 1 more
- l(1)PB8P: l(1)PB8P<1> (germline clone) PMID:2499512
- mh: mh<1> (maternal effect) PMID:11237467
- hop: hop<2> PMID:8608595
- stau: stau<ry9> (maternal effect) PMID:1712672; stau<2R-98-28> (germline clone, maternal effect); stau<2> PMID:10698941; 7 more
- Pc: Pc<unspecified>
- mira: mira<αTub67C.mGFP6> PMID:16905128; mira<Δ103.αTub67C.mGFP6> PMID:16905128
- Ras64B (Ras oncogene at 64B): Ras64B<Val14.hs> PMID:8458578
- X-103-22: X-103-22<X-103-22> (germline clone, maternal effect)
- e(y)3: e(y)3<EMSl> PMID:15616585; e(y)3<EMSl>
- ctp: ctp<e55> PMID:8898210; ctp<e73> PMID:8898210
- alpha-Cat: α-Cat<1> PMID:23417122; α-Cat<1> PMID:25653389
- kis: kis<1> (germline clone) PMID:10021337; kis<2L-89-19> (germline clone, maternal effect)
- ApepP: ApepP<EY02585> PMID:27287809; ApepP<MI01970> PMID:27287809
- Btk: Btk<k00206>; Btk<k05610>
- aPKC: aPKC<k06403> PMID:10995441
- fs(2)mel3: fs(2)mel3<3> (maternal effect)
- cdi: cdi<07013> PMID:9549054
- squ: squ<HK35> (maternal effect) PMID:2492966
- gl(2R)18-14: gl(2R)18-14<2R-18-14> (germline clone, maternal effect)
- arm: arm<25B> PMID:2261639; arm<#2> PMID:2261639; arm<2> PMID:3803719; 7 more
- kn (knot): kn<col-2> PMID:10068642; kn<col-1> PMID:10068642; kn<col-3> PMID:10068642
- IKKepsilon: IKKε<1> (germline clone) PMID:16540511; IKKε<alice> (germline clone) PMID:16540511
- l(3)88EFh: l(3)88EFh<2> PMID:11901121; l(3)88EFh<1> PMID:11901121
- InR (Insulin-like receptor): InR<242> PMID:7628438; InR<327> PMID:7628438; InR<232> PMID:7628438; 1 more
- Rho1 (Rho1): Rho1<rev220> (maternal effect) PMID:10556060; Rho1<72O> PMID:24198276; Rho1<rev220> PMID:16207756; 1 more
- rags: rags<1> (maternal effect) PMID:2492966
- ems: ems<unspecified>
- drg (dregs): drg<1> PMID:2492966
- SoxN: SoxN<GA1192> PMID:12183372
- pim: pim<IL>
- lace (lace): lace<11> PMID:2123463; lace<8> PMID:2123463; lace<15> PMID:2123463; 9 more
- dpp: dpp<H61> PMID:22745309; dpp<hr56> PMID:3123323; dpp<hr4> PMID:22745309
- Dark: Dark<k11502> PMID:10619022; Dark<82> PMID:16540507
- gl(3R)70-22: gl(3R)70-22<3R-70-22> (germline clone, maternal effect); gl(3R)70-22<3R-70-22> (germline clone, maternal effect) PMID:15166158
- Cdk4: Cdk4<3> (germline clone, rescuable maternal effect) PMID:12586062
- UC119: UC119<UC119> PMID:9832527
- daeh: daeh<1>
- fs(2)mel6: fs(2)mel6<1> (maternal effect)
- srp: srp<HO1> PMID:8625823
- l(1)10Ad: l(1)10Ad<24> (germline clone) PMID:2499512
- mxc: mxc<M1> PMID:9691040
- shd: shd<3> PMID:14610274; shd<2> PMID:14610274; shd<1> PMID:14610274
- sev: sev<S11.Tag:MYC> PMID:9883586
- Sce: Sce<1> (rescuable maternal effect) PMID:15147763
- put: put<10460> (heat sensitive) PMID:7697720; put<135> (heat sensitive) PMID:7697720; put<10460> (heat sensitive) PMID:9504926; 1 more
- bcd: bcd<GCN4.x3> PMID:11493547; bcd<3R-103-18> (germline clone, maternal effect); bcd<GCN4.x3.C> PMID:11493547; 7 more
- X-210-22: X-210-22<X-210-22> (germline clone, maternal effect)
- lin: lin<unspecified>
- spen: spen<poc361> PMID:10556062; spen<poc231> PMID:9310327
- oc: oc<hs.PR> PMID:9521908; oc<2> PMID:1979296; oc<otd-EH630> PMID:1979296; 6 more
- gl(2L)343-11: gl(2L)343-11<2L-343-11> (germline clone, maternal effect); gl(2L)343-11<2L-343-11> (germline clone, maternal effect) PMID:15166158
- jumu: jumu<X3> PMID:10910130; jumu<06439> PMID:10910130
- cv-c: cv-c<7> PMID:15843408
- wg: wg<l-12> (heat sensitive) PMID:10421371; wg<l-8> PMID:3803719; wg<l-17> PMID:8288125
- phtm (phantom): phtm<16C> PMID:1551578; phtm<E7> PMID:15350618; phtm<29N> PMID:1551578; 9 more
- WC1: WC1<WC1> PMID:9832527
- cra: cra<unspecified>
- btdl: btdl<EH564> PMID:8608920; btdl<EH763> PMID:8608920
- sli: sli<unspecified>; sli<B1-32> PMID:11472832
- gl(2L)37-36 (gl(2L)37-36): gl(2L)37-36<2L-37-36> (germline clone, maternal effect)
- Pli: Pli<1> (germline clone) PMID:20117206
- tsl (torso-like): tsl<3> PMID:2385293; tsl<Δ> (maternal effect) PMID:28495958
- 3R-35-29: 3R-35-29<3R-35-29> (germline clone, maternal effect)
- Npc1b: Npc1b<R9-28> PMID:2499511; Npc1b<151> PMID:2499511; Npc1b<LB2> PMID:2499511
- pnut: pnut<rN498> (germline clone) PMID:10982405
- Plp: Plp<s2172> (maternal effect) PMID:8978055
- heph: heph<03429> (germline clone) PMID:19131435
- dos: dos<P115> (germline clone) PMID:8681385; dos<R31> (germline clone) PMID:8681385
- gt: gt<unspecified> PMID:11180803; gt<YA82>
- wal: wal<k14036> PMID:9927461
- dsh: dsh<3> PMID:8288125; dsh<3> (germline clone) PMID:8887313
- Pka-R1: Pka-R1<18304> (germline clone, maternal effect) PMID:14993189
- nmo: nmo<adk1> (germline clone, maternal effect) PMID:12385750
- Girdin (girdin): Girdin<c06007> (germline clone) PMID:25968313; Girdin<2> (germline clone) PMID:25968313; Girdin<1> (germline clone) PMID:25968313; 1 more
- pho: pho<cv> (maternal effect) PMID:8313991
- Raf: Raf<7> (maternal effect) PMID:3926563; Raf<6> PMID:3926563; Raf<5> PMID:3926563
- en: en<54> PMID:9108369; en<58> PMID:9108369; en<hs.3> (heat sensitive) PMID:3151689
- Fs(3)Pal: Fs(3)Pal<1> (maternal effect) PMID:2499514
- brh: brh<unspecified>
- osa: osa<3R-68-33> (germline clone, maternal effect); osa<3R-51-26> (germline clone, maternal effect); osa<3R-108-31> (germline clone, maternal effect); 2 more
- pyd: pyd<ex147> PMID:21508316; pyd<ex180> PMID:21508316; pyd<B12> PMID:21508316
- tkv: tkv<5> PMID:8001784; tkv<8> PMID:8001784; tkv<Sz-1> PMID:8001784; 3 more
- baz: baz<4> PMID:10995441
- cno (canoe): cno<R2> PMID:37535684; cno<R2> PMID:21508316; cno<R2> PMID:38323935; 16 more
- loco (locomotion defects): loco<371> PMID:11731228
- barr: barr<k14014> PMID:9927461
- ea: ea<D10> (maternal effect) PMID:12421704
- nej: nej<1> PMID:11854460
- stck: stck<3R-17> (germline clone)
- Idh3b: Idh3b<3> (maternal effect) PMID:28104670
- abs (abstrakt): abs<14B> (heat sensitive) PMID:10607561
- sog: sog<Y506> PMID:22745309
- slp1: slp1<Δ46G> PMID:7720559
- dib (disembodied): dib<unspecified>
- X-146-21: X-146-21<X-146-21> (germline clone, maternal effect)
- gsb: gsb<IIX62> PMID:3803719
- ptc: ptc<9> PMID:1653907; ptc<8> PMID:1653907
- cst: cst<2R-68-34> (germline clone, maternal effect); cst<2R-244-21> (germline clone, maternal effect)
- aos: aos<Δ3> PMID:1606617; aos<Δ5> PMID:1606617; aos<Δ7> PMID:1606617; 1 more
- nanos: nanos<SRE1.SRE2> (maternal effect) PMID:8895661; nanos<bcd.3UTR> (maternal effect) PMID:1423595; nanos<TCE7> (maternal effect) PMID:8895662; 12 more
- thr: thr<k07336> PMID:9927461; thr<k01302> PMID:9927461
- swa: swa<1>; swa<unspecified>
- pb: pb<Q50K.hs> (heat sensitive); pb<hs.PP>
- btd: btd<hs.PS> (ectopic) PMID:10830964; btd<EH163b> PMID:8608920; btd<1>
- l(1)C31: l(1)C31<C31> PMID:11180803
- Cka: Cka<05836> (germline clone, rescuable maternal effect) PMID:11865058
- rho: rho<5> PMID:2110920
- fs(1)h: fs(1)h<rnc> PMID:9832527
- Fs(2)Tld (Female sterile (2) Told): Fs(2)Tld<1> PMID:2503422

Further genes annotated to more specific terms (117):
hrg, fai, Su(var)3-9, esc, Pex1, Shc, Dr, cta, cnc, Max, pnt, qs, Polr2B, Osi6, hep, Lpt, Dll, sad, retn, fs(2)mel4, fs(1)N, Sec61alpha, Fs(2)Bar, croc, Cbl,
knk, dco, prd, Ca-alpha1D, CSN4, Osi7, fs(2)mel2, slf, nub, stout, sro, tsh, l(2)gd1, uif, disco, gcm, ple, amos, Sec23, bs, Taldo, Dfd, scw, S, 2L-311-30,
kkv, dare, Pu, ato, flz, run, mmy, spi, ATP7, pan, HDAC1, X-136-10, X-72-7, qm, tyn, N, tll, Hira, mTor, Kr-h1, opa, fs(1)M3, X-40-2, cnk, y,
stmA, Oatp74D, salm, sqh, bowl, hry, Bin1, Nmt, sic, rtv, gny, ftz, grn, Src42A, KdelR, Syx1A, dfc, Sry-delta, Parp1, tai, mod, skd, Sec24CD, sls, aop,
dl, eIF4EHP, ttk, gro, grh, spo, mam, vnd, phyl, Ctr1A, gl(2L)179-26, upd3, trk, X-195-35, Cpsf160, hbn, eIF4A

Phenotype: embryonic head
Any head of the embryo.
Identifier: FBbt:00000155
Parent terms: is a head; is a embryonic tagma
Child terms with annotated genes: embryonic head segment (54); embryonic/larval mouth (6); cephalopharyngeal skeleton (159)
